Iodides
Homo sapiens, Harmonizome dataset CTD Gene-Chemical Interactions

Link: http://ctdbase.org/detail.go?type=chem&acc=D007454
Set type: chemical
Association: gene-chemical associations by manual literature curation
Measurement: association by literature curation

Genes (9):
- BEST1 (bestrophin 1)
- CFTR (CF transmembrane conductance regulator)
- GSTZ1 (glutathione S-transferase zeta 1)
- SCNN1A (sodium channel epithelial 1 subunit alpha)
- SCNN1B (sodium channel epithelial 1 subunit beta)
- SCNN1G (sodium channel epithelial 1 subunit gamma)
- SLC26A4 (solute carrier family 26 member 4)
- SLC5A5 (solute carrier family 5 member 5)
- TSHB (thyroid stimulating hormone subunit beta)
